Organism: Homo sapiens
Source: miEAA, NPInter mature

microRNAs (6):
hsa-miR-186-3p, hsa-miR-196b-3p, hsa-miR-296-3p, hsa-miR-488-3p, hsa-miR-493-5p, hsa-miR-7-2-3p

microRNA set: TMX2
